Gene list: Lysosomal proton-transporting V-type ATPase complex
Species: Homo sapiens
Database: Harmonizome dataset COMPARTMENTS Text-mining Protein Localization Evidence Scores 2025
Link: http://amigo.geneontology.org/amigo/term/GO:0046611
Set type: cellular component
Association: protein-cellular component associations from automated text-mining of biomedical literature
Measurement: association by text-mining

Genes (35):
ATP6V0D1 ATP6V1G1 ATP6AP2 TNFSF13 RAB3D CAPZA2 LGMN POU4F1 SFTPA2 MCOLN1 CTSB TFEB CTSS MYBL1 SQSTM1 SCNN1A CTSD NKG7 PATJ ATP6V0A2 SLC12A1 LAMP1 IL18R1 RUBCN DBH
SLC9A3 GNLY MAP1LC3B KLRC1 KLRD1 G3BP1 KL GZMA ATG5 SLC32A1
